hsa-miR-877-5p
Homo sapiens, ENCORI (starBase), predicted sites supported by Argonaute CLIP-seq

Targets (899):
A1CF AASDHPPT ABCA1 ABHD10 ABHD2 ABHD4 ABI3BP AC004687.2 AC022400.5 AC097637.1 AC118553.2 ACSL4 ACTR1B ADAM19 ADAMTS9 ADAR ADCY9 ADD2 ADD3 ADGRG6 ADIPOR2 ADPRH ADRA2A AFF3 AFF4
AGPAT4 AKAP11 AKAP13 AL121594.1 AL121758.1 AL358472.7 AL365205.1 ALCAM ALG10B ALPK3 AMOT AMOTL1 AMPD2 ANK2 ANKFY1 ANKRD52 AP000295.1 AP000944.5 AP001931.1 AP3M1 AP3S1 APLP2 APMAP APOA2 APOBEC3C
APOL6 APOOL AR ARCN1 AREL1 ARF1 ARF3 ARHGAP18 ARHGAP19 ARHGDIA ARID3B ARID5B ARK2N ARL5B ARMCX1 ARPP19 ARRDC4 ASAP1 ASAP2 ASXL1 ATE1 ATF3 ATG13 ATN1 ATP11B
ATP2B1 ATP2B4 ATP5F1A ATP6V1A ATPAF1 ATRN ATXN1 ATXN1L ATXN7L3 B4GALT5 BANF1 BAP1 BATF3 BAZ1A BAZ1B BAZ2B BCAP29 BCCIP BCL2L13 BCL2L2 BCL7A BEND4 BLOC1S5-TXNDC5 BMPR2 BORCS6
BPNT2 BPTF BRD4 BRF2 BRK1 BRWD1 BTG2 C11orf58 C1orf115 C1orf35 C1QL3 C1RL C3orf52 C5orf24 C8orf44-SGK3 CA12 CABLES1 CACNA2D1 CALD1 CALM1 CALM3 CAP1 CAPRIN1 CARD10 CBFA2T3
CBFB CBX2 CCDC186 CCDC50 CCN5 CCNA2 CCND3 CCNL1 CCNYL1 CCSER2 CD44 CD46 CD47 CDC37 CDC40 CDC42EP2 CDC42SE1 CDC50B CDCA7 CDK5R1 CDK6 CDKN1A CDKN1B CDT1 CELF1
CEMIP2 CENPF CEP170B CEP350 CHCHD10 CHD8 CHD9 CHST12 CHTF8 CISH CLASP2 CLCN5 CLEC14A CLEC17A CLMP CLP1 CLSTN1 CLTC CMPK1 CNOT4 CNP CNTNAP1 COL4A1 COL6A3 COQ7
COX7A2L COXFA4 CREB3L2 CREBRF CRYZ CSTF3 CTPS1 CTSL CUX1 CX3CL1 CXCL12 CYB5D1 CYBRD1 CYP26B1 CYSTM1 CYTH2 CYTH3 DAAM2 DAGLA DCAF11 DCAF12 DCAF7 DCP1A DDHD2 DDX51
DENND6A DERL2 DERPC DFFA DGAT1 DHTKD1 DICER1 DIMT1 DIPK2A DIRAS1 DLAT DNA2 DNAJB12 DNAJB6 DNM1 DOCK11 DPY19L1 DUS4L-BCAP29 DVL3 DYNLT1 DYRK1A DYRK2 E2F5 EARS2 EBAG9
EDA EDEM1 EDEM3 EEF2K EFCAB14 EFNA5 EFNB3 EGLN2 EGLN3 EGR1 EHBP1 EHF EHMT1 EID1 EIF1AX EIF2AK1 EIF4E2 EIF4EBP2 EIF4G2 ELAC2 ELAVL1 ELOA EMC1 EMP1 ENO2
ENSA ENTREP3 EPHA2 EPN2 ERGIC1 ERLIN2 ERMP1 ESYT2 ETNK1 EXOC5 FAF2 FAM156A FAM156B FAM167A FAM168B FAM171B FAM219A FAM234B FARP1 FAS FBRS FBXO28 FBXO7 FBXO9 FCHO2
FEM1A FERRY3 FGB FIGNL2 FKBP15 FKBP5 FLI1 FNTB FOSL1 FOXF1 FOXJ3 FOXO1 FOXO3 FOXRED2 FRMD8 FSTL1 FXR2 G3BP2 GAA GABARAPL1 GALC GAS7 GATAD2B GCC2 GCH1
GCLC GDI1 GFI1 GINS2 GINS4 GIT2 GJC1 GNB4 GNG12 GNL3L GNPTAB GOLGA1 GOLGA7 GOLGB1 GPRC5A GRPEL2 GSK3B GSPT1 GTF2A1 H1-10 H3-3B HAS3 HBP1 HCN2 HDAC2
HDGF HERC3 HGS HIC2 HMGB3 HMX3 HNRNPA0 HNRNPC HOXA10 HOXB8 HPCAL1 HPS4 HSP90AA1 HSPB7 HYCC1 IFIT2 IFNAR1 IFNAR2 IGF1R IGF2 IGF2BP2 IL10 IL13RA1 IL17RE IMPACT
INPP4A INTS6 IPMK IPO9 IQGAP1 IREB2 IRF1 IRS2 IRS4 ISL1 ITCH ITGA2 ITGB8 ITM2B ITPRID2 ITPRIPL2 JOSD1 JPT2 KANK1 KAT2A KAT6A KAT7 KAZN KBTBD8 KCNH6
KCNH8 KCTD12 KCTD19 KCTD20 KDM2B KDM5B KDM6B KDM7A KIAA1549L KIF13A KIF3A KIF3B KIF3C KIF5B KIF5C KLF16 KMT2B KPNA1 KPNA6 KRAS KRR1 L3MBTL2 LAMC1 LAMP2 LARP1
LDB1 LETMD1 LIFR LIMA1 LIMD2 LMNA LONRF1 LOX LPCAT2 LPXN LRP10 LRRC17 LRRC41 LRRC58 LYVE1 LZTS3 MAL2 MAML2 MAN1A1 MANEAL MAP1B MAP1LC3A MAP2K4 MAP3K2 MAP4K5
MAPK1IP1L MAPK8IP2 MASP1 MAT2A MATCAP2 MCAM MCL1 MCM4 MCM5 MDFIC MDH2 MED24 MEGF9 MEN1 MFSD8 MGAT4A MGRN1 MICALL1 MID1 MIEF1 MKNK2 MLEC MMACHC MMP1 MMRN1
MN1 MPDZ MPP2 MRPL19 MRPL35 MRPL42 MRRF MSH6 MSI2 MSN MTDH MTMR12 MTMR14 MTMR3 MTPN MTREX MXD1 MYH10 MYL6 MYO1C N4BP3 NABP1 NAGA NAV1 NCBP2
NCEH1 NCOA3 NCOR1 NCR3LG1 NDST1 NDST2 NDUFA2 NEBL NEFL NF1 NFAT5 NFATC2 NFIA NFIB NIBAN2 NID1 NID2 NLK NME4 NOLC1 NOVA2 NR2F2 NR4A1 NRP2 NSD2
NSD3 NTN4 NUAK2 NUB1 NUDT16 NUP98 NXT2 OGA OGG1 ONECUT2 ORAI1 ORC2 OSBPL5 PABIR2 PAFAH1B1 PAK2 PAN3 PANK3 PAPPA PARD6G PATL1 PBRM1 PCDH19 PCMTD1 PCNA
PDE12 PDE3A PDE4D PDE5A PDPK1 PDPN PDXP PEA15 PEAK1 PECAM1 PEG10 PELI3 PEX19 PFKM PGAP3 PGM3 PGPEP1 PGRMC1 PHF3 PHF8 PHLDA3 PIGA PLAG1 PLAGL2 PLD3
PLEC PLEKHA3 PLEKHB1 PLOD2 PLTP PNPO PNRC2 PODXL POFUT1 POGK POLE POLH POLQ POM121 PPAT PPM1A PPP1CB PPP1R12B PPP6C PPP6R2 PPP6R3 PRDM1 PRDM4 PRELID3B PREP
PREPL PRKAB2 PRKACA PRKCA PRKCH PRORP PRRC2C PRRG1 PRRG4 PRRX1 PRSS22 PRSS23 PRXL2A PSAT1 PSD3 PSMB5 PSRC1 PTAR1 PTOV1 PTPN11 PTPN2 PTPRD PURG PXMP4 PYGB
RAB1B RAB22A RAB2B RAB3D RAB40B RAB40C RAB4B-EGLN2 RAB5B RAC1 RAC2 RARG RASGEF1B RASSF5 RBBP4 RBFOX2 RBM12B RBM14 RBM23 RBM25 RBM38 RCHY1 RDH11 RECK REEP5 RELL1
REV3L RFWD3 RFX5 RGMA RGMB RGS16 RGS4 RHBDD2 RHOU RICTOR RIMOC1 RNASEK RNF111 RNF115 RNF157 RNF20 RNF38 RNF4 RNF6 RNMT RO60 RORB RPS6KA2 RPS6KA3 RPUSD1
RRP1B RUFY2 RUMY1 RUNDC1 RUNX1 RUSC1 SAMD9L SARAF SAV1 SBDS SBK1 SCAMP1 SCNN1A SDC1 SDR39U1 SEC14L1 SEC24B SEC63 SECISBP2L SEL1L3 SELENBP1 SELENOH SELENON SENP2 SEPTIN11
SERBP1 SERINC1 SESN3 SETD2 SETD5 SGK3 SGPL1 SH3BGRL2 SH3GL1 SH3PXD2A SHISA5 SHROOM4 SIKE1 SIX4 SKIL SLAMF1 SLAMF6 SLC10A7 SLC15A4 SLC16A14 SLC16A2 SLC16A6 SLC17A5 SLC19A1 SLC1A3
SLC25A23 SLC29A1 SLC2A4RG SLC35C1 SLC38A1 SLC38A2 SLC38A9 SLC39A1 SLC39A9 SLC46A3 SLC5A3 SLC6A9 SLC71A1 SLC75A1 SLC7A1 SLC9A1 SLC9A6 SMARCC1 SMARCD1 SMARCD2 SMC1A SMG1 SMG5 SNAPIN SNRNP40
SNRNP48 SNTB2 SNX1 SOBP SORBS2 SORBS3 SORL1 SOS1 SPATA2 SPATS2 SPEN SPINT2 SPRY4 SPRYD4 SPSB1 SPTBN1 SPTLC1 SRCAP SRGAP1 SRPK1 SRPRA SRSF3 SRXN1 SSBP3 STC1
STEAP2 STEAP4 STRN4 STX6 STXBP3 STYX SUPT4H1 SUSD1 SUZ12 SYDE1 SYNCRIP SYNJ2 SZRD1 TAB2 TACC1 TAF2 TANC2 TAOK1 TAOK2 TCEA1 TCF4 TDRKH TEAD1 TENT5A TEX261
TFRC TGFBR2 TGOLN2 THAP1 THAP11 THEM6 TJAP1 TLE5 TM4SF1 TMBIM6 TMED7 TMEM135 TMEM167A TMEM170B TMEM41A TMPPE TNFAIP2 TNPO1 TNS3 TOB2 TOMM20 TOMM6 TP53INP1 TP53INP2 TPD52
TPP1 TRAF7 TRIM13 TRIM4 TRIM41 TRIM8 TRPM4 TRUB1 TSC22D3 TSKU TSPAN9 TSPYL1 TSPYL2 TTYH2 TUBB2A TULP4 TWF2 TWSG1 TXNDC5 U2SURP UBE2E1 UBE2G1 UBN2 UBR7 UBTD2
UFC1 UFL1 UHMK1 UNC13B UPRT UQCC1 USP36 USP46 USP54 UTP25 UTRN UVRAG VAMP3 VAMP8 VAT1 VCL VPS13B VPS35L VPS36 VPS41 WASL WLS WRAP53 WSB1 WSB2
XBP1 XIAP XPO7 XPR1 YAP1 YOD1 YTHDF1 YWHAB YWHAZ Z83844.2 ZBED6 ZBTB24 ZBTB34 ZBTB4 ZBTB40 ZBTB41 ZBTB6 ZC3H11A ZC3H12A ZFAND2B ZFHX2 ZFP91 ZHX1 ZKSCAN1 ZMAT2
ZMIZ1 ZMYM3 ZNF106 ZNF202 ZNF207 ZNF212 ZNF217 ZNF254 ZNF28 ZNF317 ZNF367 ZNF445 ZNF562 ZNF584 ZNF609 ZNF652 ZNF672 ZNF687 ZNF70 ZNF704 ZNF710 ZNF789 ZNF91 ZSWIM4
